very long-chain fatty-acyl-CoA metabolic process
Rattus norvegicus, Gene Ontology annotations

The chemical reactions and pathways involving very long-chain fatty-acyl-CoAs, any derivative of coenzyme A in which the sulfhydryl group is in a thioester linkage with a very long-chain fatty-acyl group. A very long-chain fatty acid has an aliphatic tail containing more than 22 carbons.

Identifier: GO:0036111
Synonyms: very long-chain fatty acyl CoA metabolic process; very long-chain fatty acyl-CoA metabolism
Parent terms: is a fatty-acyl-CoA metabolic process
Child terms with annotated genes: very long-chain fatty-acyl-CoA catabolic process (1)
Aspect: biological process
Evidence codes: ISO sequence orthology

Genes annotated directly (1):
- Hsd17b4 (hydroxysteroid (17-beta) dehydrogenase 4): involved in, ISO

Further genes annotated to more specific terms (1):
Abcd1
